Organism: Rattus norvegicus
Source: Rat Genome Database disease ontology annotations
Evidence codes: ISO sequence orthology

Genes annotated directly (3):
- Eya1 (EYA transcriptional coactivator and phosphatase 1): ISO from CTD PMID:10471511
- Nog (noggin): ISO PMID:18096605
- Tbx1 (T-box transcription factor 1): ISO PMID:28105375

Further genes annotated to more specific terms (7):
Col2a1, Gjb2, Gjb6, Map3k7, Pigl, Pou3f4, Tbx22

Disease: Conductive Hearing Loss
Hearing loss due to interference with the mechanical reception or amplification of sound to the COCHLEA. The interference is in the outer or middle ear involving the EAR CANAL; TYMPANIC MEMBRANE; or EAR OSSICLES.
Identifier: DOID:9003483
Parent terms: is a Hearing Loss
Child terms with annotated genes: multiple epiphyseal dysplasia with myopia and deafness (1); X-linked deafness 2 (3); Abruzzo-Erickson syndrome (1); CHIME syndrome (1); cardiospondylocarpofacial syndrome (1)
